KNS-62
Homo sapiens, Harmonizome dataset COSMIC Cell Line Gene CNV Profiles

Set type: cell line
Association: gene-cell line associations by copy number variation of gene across cell lines
Measurement: copy number variation by microarray

High copy number (207):
FAM27C MAGI2-AS3 MAGI2-AS2 CDHR3 MIR548M SEMA3C NAMPT SYPL1 ADIPOQ-AS1 GNAI1 RPL39L ADIPOQ ST6GAL1 DNAJB11 CRYGS GNAT3 SEMA3E RTP1 RFC4 FETUB HGF TBCCD1 RTP4 LOC253573 AHSG
SNORD2 MASP1 CD36 PRKAR2B HRG PIK3CG EIF4A2 SNORA81 SNORA4 CCDC71L PCLO KLHL6 SNHG33 CACNA2D1 CDK14 NCEH1 B3GNT5 FZD1 LAMP3 ATP13A4 ATP13A5 MCCC1 ECT2 TNFSF10 PLAAT1
MCF2L2 MGC2889 GHSR EIF5A2 RPL22L1 DCUN1D1 ATP11B SPATA16 CLDN11 ACTL6A NDUFB5 USP13 SLC7A14 NLGN1 MRPL47 SLC2A2 TNIK GNB4 MFN1 MIR569 KCNMB3 PEX5L ZNF639 ZMAT3 DNAJC19
LINC00578 TTC14 FLJ46066 FXR1 CCDC39 LRRIQ4 PIK3CA LRRC31 LRRC34 KCNMB2 ACTRT3 TERC MYNN DAP ANKRD33B MARCHF6 ROPN1L CCT5 CMBL ROPN1L-AS1 ATPSCKMT MIR4636 LOC729506 C5orf22 DROSHA
MIR4458 BASP1-AS1 PRKAA1 LOC340113 LOC100506548 TTC33 ZNF622 SEMA5A TAS2R1 RXFP3 RPL37 NPR3 SNORD123 SUB1 RETREG1 BASP1 CARD6 SNORD72 PTGER4 LOC401177 SLC45A2 MROH2B AMACR MYO10 C1QTNF3
C7 SPEF2 WDR70 GDNF-AS1 DAB2 FYB1 EGFLAM-AS2 EGFLAM-AS4 NUP155 EGFLAM RICTOR MIR3650 CPLANE1 C6 IL7R SLC1A3 LIFR GDNF C9 CAPSL LOC646719 OSMR NIPBL UGT3A1 SKP2
UGT3A2 LMBRD2 MIR580 RANBP3L TTC23L RAD1 BRIX1 DNAJC21 RAI14 PRLR AGXT2 MIR548AU RPL13AP17 MAGI2 AUTS2 KNG1 RTP2 LOC100131635 SST BCL6 CLDN16 CLDN1 P3H2 MIR944 TPRG1-AS2
TMEM207 IL1RAP TP63 FLJ42393 TPRG1 LPP-AS2 MB21D2 LPP SNORA63 PLD1 FGF12 FNDC3B TMEM212 NAALADL2 SI SLITRK3 BCHE TBL1XR1 SOX2-OT SOX2 MIR551B EGFEM1P MECOM MTMR12 ZFR
MIR4279 ADAMTS12 LOC285692 PDZD2 GOLPH3 CTNND2 CDH6

Low copy number (9):
- KLLN (killin, p53 regulated DNA replication inhibitor)
- PTEN (phosphatase and tensin homolog)
- UGT2B28 (UDP glucuronosyltransferase family 2 member B28)
- PSG6 (pregnancy specific beta-1-glycoprotein 6)
- MACROD2 (mono-ADP ribosylhydrolase 2)
- MACROD2-AS1 (MACROD2 antisense RNA 1)
- DMD (dystrophin)
- PSG4 (pregnancy specific beta-1-glycoprotein 4)
- LOC284344 (uncharacterized LOC284344)
